Cognitive Dysfunction
Homo sapiens, Enrichr library PhenGenI Association 2021

Set type: genes mapped to variants associated with a trait
Resource: https://www.ncbi.nlm.nih.gov/gap/phegeni

Genes (126):
- ACTN1 (actinin alpha 1)
- ADAM29 (ADAM metallopeptidase domain 29)
- ADCY2 (adenylate cyclase 2)
- ADISSP (adipose secreted signaling protein)
- ASB3 (ankyrin repeat and SOCS box containing 3)
- ATP2B2 (ATPase plasma membrane Ca2+ transporting 2)
- BMP7 (bone morphogenetic protein 7)
- BNIP3L (BCL2 interacting protein 3 like)
- BRINP1 (BMP/retinoic acid inducible neural specific 1)
- BTBD3 (BTB domain containing 3)
- BTF3P14 (basic transcription factor 3 pseudogene 14)
- BTLA (B and T lymphocyte associated)
- C5orf15 (chromosome 5 open reading frame 15)
- CADPS (calcium dependent secretion activator)
- CD200 (CD200 molecule)
- CDC45 (cell division cycle 45)
- CDH4 (cadherin 4)
- CDRT15P1 (CDRT15 pseudogene 1)
- CFAP299 (cilia and flagella associated protein 299)
- CYB5AP5 (cytochrome b5 type A pseudogene 5)
- CYCSP53 (CYCS pseudogene 53)
- DCDC2C (doublecortin domain containing 2C)
- DLX4 (distal-less homeobox 4)
- DNAJA1P4 (DnaJ heat shock protein family (Hsp40) member A1 pseudogene 4)
- DPH6-DT (DPH6 divergent transcript)
- EBF1 (EBF transcription factor 1)
- EIF4G3 (eukaryotic translation initiation factor 4 gamma 3)
- EIPR1 (EARP complex and GARP complex interacting protein 1)
- ENPEP (glutamyl aminopeptidase)
- EPOP (elongin BC and polycomb repressive complex 2 associated protein)
- FLJ45513 (uncharacterized LOC729220)
- FOXK1 (forkhead box K1)
- FRK (fyn related Src family tyrosine kinase)
- GABRA1 (gamma-aminobutyric acid type A receptor subunit alpha1)
- GABRG2 (gamma-aminobutyric acid type A receptor subunit gamma2)
- GM2AP2 (GM2A pseudogene 2)
- GNAT3 (G protein subunit alpha transducin 3)
- GNG2 (G protein subunit gamma 2)
- HIRA (histone cell cycle regulator)
- HNRNPA1P24 (heterogeneous nuclear ribonucleoprotein A1 pseudogene 24)
- HP1BP3 (heterochromatin protein 1 binding protein 3)
- HSPE1P1 (heat shock protein family E (Hsp10) member 1 pseudogene 1)
- IFNGR1 (interferon gamma receptor 1)
- KRT18P33 (keratin 18 pseudogene 33)
- KRT18P62 (keratin 18 pseudogene 62)
- KRT222 (keratin 222)
- KRT24 (keratin 24)
- KRT25 (keratin 25)
- KRT26 (keratin 26)
- KRT28 (keratin 28)
- LASP1 (LIM and SH3 protein 1)
- LINC00299 (long independently transcribed non-coding RNA 299)
- LINC00924 (long independently transcribed non-coding RNA 924)
- LINC01250 (long independently transcribed non-coding RNA 1250)
- LOC101928842 (uncharacterized LOC101928842)
- LRRC20 (leucine rich repeat containing 20)
- LRRC7 (leucine rich repeat containing 7)
- LSM3P2 (LSM3 pseudogene 2)
- MAFB (MAF bZIP transcription factor B)
- MAGI3 (membrane associated guanylate kinase, WW and PDZ domain containing 3)
- MAP3K4 (mitogen-activated protein kinase kinase kinase 4)
- METTL13 (methyltransferase 13, eEF1A N-terminus and K55)
- MIR1289-2 (microRNA 1289-2)
- MIR147A (microRNA 147a)
- MIR3612 (microRNA 3612)
- MIR4431 (microRNA 4431)
- MIR4472-2 (microRNA 4472-2)
- MIR4510 (microRNA 4510)
- MIR4734 (microRNA 4734)
- MIR4778 (microRNA 4778)
- MIR492 (microRNA 492)
- MIR548AG1 (microRNA 548ag-1)
- MIR548H3 (microRNA 548h-3)
- MIR620 (microRNA 620)
- MIR8081 (microRNA 8081)
- MYT1L (myelin transcription factor 1 like)
- NPFFR1 (neuropeptide FF receptor 1)
- NPM1P48 (nucleophosmin 1 pseudogene 48)
- NR2F2-AS1 (NR2F2 antisense RNA 1)
- OLIG3 (oligodendrocyte transcription factor 3)
- OR7E159P (olfactory receptor family 7 subfamily E member 159 pseudogene)
- OR7K1P (olfactory receptor family 7 subfamily K member 1 pseudogene)
- PA2G4P2 (proliferation-associated 2G4 pseudogene 2)
- PAK5 (p21 (RAC1) activated kinase 5)
- PITX2 (paired like homeodomain 2)
- PKIB (cAMP-dependent protein kinase inhibitor beta)
- PLG (plasminogen)
- PNMA2 (PNMA family member 2)
- PPARGC1A (PPARG coactivator 1 alpha)
- PRR16 (proline rich 16)
- PRRC2C (proline rich coiled-coil 2C)
- PSD3 (pleckstrin and Sec7 domain containing 3)
- PTMAP6 (prothymosin alpha pseudogene 6)
- RBFOX1 (RNA binding fox-1 homolog 1)
- RPL21P59 (ribosomal protein L21 pseudogene 59)
- RPL21P72 (ribosomal protein L21 pseudogene 72)
- RPL23AP44 (ribosomal protein L23a pseudogene 44)
- RPL32P9 (ribosomal protein L32 pseudogene 9)
- RPL6P25 (ribosomal protein L6 pseudogene 25)
- RPL7P20 (ribosomal protein L7 pseudogene 20)
- RTN2 (reticulon 2)
- SERINC1 (serine incorporator 1)
- SLC15A4 (solute carrier family 15 member 4)
- SLC25A6P5 (solute carrier family 25 member 6 pseudogene 5)
- SLC6A15 (solute carrier family 6 member 15)
- SLEAR (STAT1 regulated ILF2 complex interacting lncRNA)
- SNAP25-AS1 (SNAP25 antisense RNA 1)
- SNRPBP1 (small nuclear ribonucleoprotein polypeptides B and B1 pseudogene 1)
- SNRPEP5 (SNRPE pseudogene 5)
- SPEF1 (sperm flagellar and cilia associated 1)
- SRIP1 (sorcin pseudogene 1)
- TBC1D8 (TBC1 domain family member 8)
- TGFBR2 (transforming growth factor beta receptor 2)
- TLR4 (toll like receptor 4)
- TMEM132D (transmembrane protein 132D)
- TOP1P1 (DNA topoisomerase I pseudogene 1)
- TPT1P9 (TPT1 pseudogene 9)
- TRIM34 (tripartite motif containing 34)
- TRIM6-TRIM34 (TRIM6-TRIM34 readthrough)
- TSEN2P1 (tRNA splicing endonuclease subunit 2 pseudogene 1)
- TSNARE1 (t-SNARE domain containing 1)
- TTC21A (tetratricopeptide repeat domain 21A)
- TXNP2 (thioredoxin pseudogene 2)
- VAMP4 (vesicle associated membrane protein 4)
- WSCD1 (WSC domain sialate O sulfotransferase 1)
- YWHAZ (tyrosine 3-monooxygenase/tryptophan 5-monooxygenase activation protein zeta)
